Structure: larval dorsal VUM motor neuron
Species: Drosophila melanogaster
Database: Alliance of Genome Resources curated wild-type expression
Description: Larval neuromodulatory motor neuron that develops from a VUM precursor and innervates the dorsal oblique and acute muscles.
Identifier: FBbt:00110295
Synonyms: dorsal MN-VUM; MNISN-II
Parent terms: is a larval internal muscle motor neuron; is a larval VUM motor neuron

Genes expressed here (1):
- exex (extra-extra): (third instar larval stage, in situ reporter) PMID:27168166
